Organism: Homo sapiens
Source: miEAA, miRTarBase mature

microRNAs (3):
hsa-miR-21-5p, hsa-miR-218-5p, hsa-miR-9-3p

microRNA set: DLG1
